MHC class I peptide loading complex
Bos taurus, Gene Ontology annotations

A large, multisubunit complex which consists of the MHC class I-beta 2 microglobulin dimer, the transporter associated with antigen presentation (TAP), tapasin (an MHC-encoded membrane protein), the chaperone calreticulin and the thiol oxidoreductase ERp57. Functions in the assembly of peptides with newly synthesized MHC class I molecules.

Identifier: GO:0042824
Synonyms: peptide-loading complex
Parent terms: is a membrane protein complex; is a endoplasmic reticulum protein-containing complex; part of endoplasmic reticulum membrane
Child terms with annotated genes: TAP complex (2); Tapasin-ERp57 complex (2)
Aspect: cellular component
Evidence codes: IBA biological aspect of ancestor; IEA electronic annotation

Genes annotated directly (3):
- PDIA3 (protein disulfide isomerase family A member 3): part of, IEA
- TAPBP (TAP binding protein): part of, IEA
- TAPBPL (TAP binding protein like): part of, IBA

Further genes annotated to more specific terms (2):
- TAP2 (transporter 2, ATP binding cassette subfamily B member)
- LOC618733 (transporter 2, ATP-binding cassette, sub-family B (MDR/TAP)-like)
